Relations of Homo sapiens OAZ2 in MSigDB transcription factor motif sets, through Pathway Commons

OAZ2 has its expression controlled by BPTF; ESR1; GATA1; GATA2; GTF3A; HNF1A; LEF1; MYB; NR1H3; NRF1; PAX4; RREB1; RXRB; SP1; TFAP4; ZBTB14.